hypertrophic cardiomyopathy 14
Drosophila melanogaster, Alliance of Genome Resources disease annotations

A familial hypertrophic cardiomyopathy that has material basis in mutation in the MYH6 gene.

Identifier: DOID:0110320
Synonyms: cardiomyopathy familial hypertrophic 14; CMH14
Parent terms: is a familial hypertrophic cardiomyopathy
Evidence codes: IEA electronic annotation

Associated genes (1):
- Mhc (Myosin heavy chain): implicated via orthology, IEA based on MYH6 (Hsa), Myh6 (Mmu), Myh6 (Rno)
